microRNA set: ANKRD39
Species: Homo sapiens
Database: miEAA, NPInter precursor

microRNAs (1):
- hsa-mir-320a
